Organism: Homo sapiens
Source: UniBind robust binding sites (part 5 of 12)
Method: ChIP-seq peaks with a well-placed motif match, within 1000 bases of a transcription start site; from most of the collection's experiments

Genes with a site, most supported first, continued:
ENSG00000244119, ENSG00000242242, NECTIN3, TAGLN3, AC108693.2, ZBTB20, AC026341.1, ENSG00000288896, TIMMDC1, ENSG00000272662, GPR156, FSTL1, POLQ, SEC22A, KALRN, LOC105374088, MGLL, LOC124906284, ENSG00000249846, NUDT16-DT, NUDT16, RAB6B, DZIP1L, DBR1, ARMC8,
ESYT3, COPB2, COPB2-DT, NMNAT3, PLOD2, PLSCR1, ZIC1, WWTR1-AS1, COMMD2, MED12L, PLCH1, MISO1, ENSG00000240875, IL12A-AS1, SPTSSB, LINC01322, NCEH1, AC108667.2, ECT2, ENSG00000240429, MAP6D1, ABCC5, C3orf70, IGF2BP2, GPS2P2,
SNORD2, RPL39L, IL1RAP, PLAAT1, ENSG00000225742, ENSG00000232065, PIGZ, ENSG00000226435, ENSG00000291192, PCGF3, CPLX1, FAM53A, FGFR3, SH3BP2, ENSG00000284727, ENSG00000290888, WFS1, MAN2B2, SORCS2, TRMT44, ENSG00000284636, WDR1, ENSG00000289865, HS3ST1, ENSG00000287778,
RAB28, TAPT1, TAPT1-AS1, NCAPG, DCAF16, KCNIP4, ENSG00000250039, PPARGC1A, ENSG00000288940, ARAP2, ARAP2-AS1, NWD2, PGCKA1, KLHL5, ENSG00000285454, BEND4, ATP8A1, ENSG00000260519, TEC, SLAIN2, FRYL, RASL11B, FIP1L1, ENSG00000282278, EXOC1,
EXOC1-AS1, MOB1B, MOB1B-AS1, CXCL2, ENSG00000289241, FGF5, HELQ, MRPS18C, NKX6-1, PTPN13, ABCG2, PPM1K, PPM1K-DT, GPRIN3, SNCA, SNCA-AS1, CCSER1, GRID2, UNC5C, ENSG00000271474, PPP3CA, MANBA, PLA2G12A, NEUROG2-AS1, NEUROG2,
ZGRF1, LARP7, PRSS12, ANXA5, BLTP1, SCLT1, C4orf33, RAB33B, RAB33B-AS1, SCOC, ENSG00000196951, RNF150, GUSBP5, LSM6, AC097372.1, SLC10A7, ENSG00000288998, DCHS2, NPY2R, ENSG00000250538, MAP9, SH3RF1, LINC02268, HPGD, ENSG00000251584,
SPATA4, ING2-DT, TRAPPC11, RWDD4, SLC25A4, CYP4V2, FLJ38576, FRG1, FRG1-DT, AC122719.3, ENSG00000279450, ENSG00000278865, ENSG00000279979, DAP, DAP-DT, ANKH, ENSG00000272057, RETREG1, AC022113.1, AC026785.3, TAF11L2, C5orf22, DROSHA, ENSG00000248587, GDNF,
OSMR, ENSG00000249740, PTGER4, ENSG00000289540, ANXA2R, HCN1, PARP8, ENSG00000289056, ITGA2, ITGA2-AS1, MOCS2, MOCS2-DT, CCNO, CCNO-DT, IL6ST, IL6ST-DT, DEPDC1B, ENSG00000287434, SMIM15, ENSG00000251279, ENSG00000288936, PPWD1, CENPK, ARHGEF28, FAM169A,
ENSG00000271714, ANKDD1B, AP3B1, LHFPL2, TMEM161B, TMEM161B-DT, MEF2C, LUCAT1, ARB2A, ARB2A-DT, LNPEP, DMXL1, ENSG00000249494, TNFAIP8, SNX2, LYRM7, SEPTIN8, ENSG00000288758, MIR3661, SLC25A48, HNRNPA0, PKD2L2, ENSG00000250159, RNU6-1148P, HBEGF,
EIF4EBP3, VTRNA1-3, RELL2, ARAP3, ENSG00000289478, DELE1, YIPF5, RBM27, RBM27-POU4F3, FBXO38, ENSG00000247199, SH3TC2, MIR584, SH3TC2-DT, AFAP1L1, PDGFRB, MYOZ3, IRGM, HAND1, UBLCP1, ENSG00000288764, C1QTNF2, INSYN2B, RANBP17, STC2,
ENSG00000250256, TSPAN17, RGS14, B4GALT7, ZNF879, SQSTM1, MAPK9, MAPK9-DT, GMDS, GMDS-DT, ENSG00000232999, LINC01011, ENSG00000272277, ENSG00000270504, PXDC1, CDYL, BMP6, BLOC1S5, BLOC1S5-TXNDC5, AL353152.2, MYLIP, ATXN1, ENSG00000229931, ID4, AL031767.2,
SOX4, LINC02980, H4C5, H2AC9P, H2AC10P, H2BC10, ENSG00000290789, BTN3A1, H2BC14, H2AC14, H2BC15, H3C11, ZSCAN9, ENSG00000286819, Z98745.2, SCAND3, AL645939.5, DDR1, PSORS1C1, ENSG00000263020, HSPA1B, ENSG00000289829, TAP1, ILRUN, ILRUN-AS1,
ANKS1A, CLPSL2, GPR166P, TBCC, BICRAL, PEX39, CUL7, LRRC73, ENSG00000231881, FBXO9, LOC128031835, RAB23, PRIM2, EYS, CDC50A, TMEM30A-DT, AL139232.1, TBX18, NT5E, SLC35A1, CNR1, RRAGD, CASP8AP2, BACH2, ENSG00000260271,
FUT9, FUT9-DT, KLHL32, COQ3, POPDC1, POPDC1-AS1, SNX3, ENSG00000286562, CDK19, MARCKS, HS3ST5, NT5DC1, LOC124901385, RWDD1, ENSG00000289304, KPNA5, MAN1A1, SERINC1, ENSG00000279114, SMPDL3A, RNF217, RNF217-AS1, L3MBTL3, SNORD101, MTFR2,
MAP7-AS1, SLC35D3, HEBP2, ENSG00000215878, AIG1, PHACTR2, SASH1, TAB2, AL627422.2, MRPL18, LOC124901457, SFT2D1, LOC100289495, THBS2, SUN1, GPER1, ZFAND2A, MAFK, GNA12, TNRC18, AC092171.4, FBXL18, CYTH3, INTS15, ZNF853,
ZNF12, UMAD1, ENSG00000283549, ENSG00000233108, ETV1, SNX13, ENSG00000279048, GSDME, HOXA13, ENSG00000243766, ENSG00000276609, ENSG00000225264, DPY19L2P3, PLEKHA8, MTURN, ADCYAP1R1, AVL9, RP9, ELMO1, YAE1-DT, YAE1, GLI3, COA1, POLM, AEBP1,
TMED4, AC004938.2, CCM2, IGFBP1, FIGNL1, ENSG00000290114, EGFR, ZNF713, ENSG00000249773, ENSG00000227910, ENSG00000287588, ENSG00000239985, CCT6A3P, ASL, ENSG00000289177, GTF2IRD1P1, STX1A, CLIP2, ENSG00000287815, GTF2IRD2B, POM121C, ZP3, SEMA3E, CFAP69, ENSG00000289836,
TECPR1, BAIAP2L1, ZNF394, TAF6, CNPY4, TRAPPC14, CASTOR3P, PPP1R35, PPP1R35-AS1, AC092849.2, VGF, PLOD3, ZNHIT1, ENSG00000232445, POLR2J3-UPK3BL2, POLR2J3, FAM185A, AC105052.5, SRPK2, SYPL1, NRCAM, ANKRD7, KCND2, TMEM229A, AC006148.1,
POT1, ENSG00000224897, GRM8, ENSG00000242588, ENSG00000273270, COPG2, AC234644.2, KLF14, MKLN1, PODXL, CREB3L2, UBN2, KLRG2, ADCK2, BRAF, CASP2, ENSG00000231840, ACTR3C, LRRC61, ENSG00000188707, ZNF775, ENSG00000290095, FABP5P3, DPP6, CNPY1,
FAM86B3P, SOX7-AS1, SOX7, TDH-AS1, FDFT1, AC069185.1, C8orf48, MICU3, ENSG00000289225, XPO7, DMTN, FHIP2B, NUDT18, SORBS3, LOC254896, ENSG00000284956, CHMP7, AF106564.1, TRIM35, PTK2B, ZNF395, AC084262.1, DCTN6, DCTN6-DT, TEX15,
ZNF703, BAG4, LSM1, LETM2, SFRP1, GOLGA7, ENSG00000253688, SNTG1, RB1CC1, ENSG00000288818, LYN, PLAG1, RAB2A, CHD7, CYP7B1, AC104232.3, MTFR1, SGK3, TRAM1, LACTB2-AS1, UBE2W, ENSG00000258677, ENSG00000286113, ELOC, CRISPLD1,
ZFHX4, PKIA, TPD52, OSGIN2, PIP4P2, TMEM67, GEM, TP53INP1, NIPAL2, SLEAR, TMEM74, NUDCD1, ENY2, SNTB1, ENSG00000272502, ZHX1, FAM91A1, MYC, MIR1207, DNAAF11, PHF20L1, LINC00051, ARC, ZFP41, MAFA,
NRBP2, ENSG00000204791, SHARPIN, MAF1, MROH1, RECQL4, LRRC14, COMMD5, VLDLR, SPATA6L, CDC37L1, CDC37L1-DT, JAK2, KLHL9, LINGO2, APTX, DNAJA1, B4GALT1, B4GALT1-AS1, UBAP1, DNAI1, LOC730098, AL162231.2, ENSG00000261215, DNAJB5-DT,
PIGO, PIGO-AS1, RECK, FBXO10, RNU7-124P, IGFBPL1, ENSG00000229273, GLIDR, FRG1HP, C9orf40, ENSG00000203321, NMRK1, OSTF1, GNA14-AS1, CEP78, ENSG00000289440, RMI1, NTRK2, CTSL, LINC02843, IPPK, CARD19, ZNF169, LINC02603, SLC71A2,
PCAT7, AL161729.2, RNU6-1160P, CTSV, TRIM14, TGFBR1, RN7SL794P, RNF20, TMEM38B, LPAR1, ZNF883, ENSG00000291094, AKNA, ENSG00000234692, RC3H2, STRBP, OLFML2A, RPL35, LOC101929116, PIP5KL1, EEIG1, ZER1, PHYHD1, AL353803.4, ENSG00000234789,
PTGES, TOR1B, FNBP1, ASS1, FAM78A, UCK1, MED27, TTF1, GTF3C5, LOC105376306, MED22, RPL7A, SLC2A6, BRD3OS, RNU6ATAC, MIR4669, AL669970.2, OLFM1, LINC02907, PPP1R26, KCNT1, RNF224, DPH7, CLCN4, HCCS,
HCCS-DT, OFD1, TRAPPC2, ZRSR2, PPEF1, TSPAN7, KRABD4, CDK16, ZNF41, ENSG00000196741, UXT, UXT-AS1, ZNF81, EBP, ENSG00000286268, ENSG00000289245, ENSG00000280116, MAGIX, ENSG00000230216, NUDT11, KDM5C, PHF8, MAGED2, UBQLN2, KIF4A,
PDZD11, NHSL2, CITED1, UPRT, ZNF711, SATL1, DIAPH2, ARMCX3, ZMAT1, BEX2, TCEAL4, ENSG00000288597, MORC4, NXT2, ACSL4, ENSG00000289365, PLS3, PLS3-AS1, SLC25A43, SEPTIN6, UPF3B, MCTS1, C1GALT1C1, APLN, ZDHHC9,
INTS6L, INTS6L-AS1, CT45A10, MMGT1, FMR1, FMR1-AS1, ENSG00000274086, TMEM185A, MTMR1, NSDHL, CETN2, ENSG00000063587, PDZD4, EMD, PLXNA3, IKBKG, BRCC3, MTCP1, VAMP7, ENSG00000225880, LINC01128, ENSG00000230021, KLHL17, UBE2J2, VWA1,
ENSG00000227775, SKI, LOC124903824, PRXL2B, MEGF6, TPRG1L, AL513320.1, ICMT, ICMT-DT, GPR153, HES2, VAMP3, KIF1B, FBXO6, NPPB, RNU5E-1, AL021155.5, ENSG00000288927, AC254633.1, ENSG00000278480, AGMAT, FBLIM1, ZBTB17, ARHGEF10L, IFFO2,
EMC1-AS1, OTUD3, UBXN10, PLA2G2C, KIF17, ENSG00000279625, EPHA8, LUZP1, ENSG00000289014, MYOM3, ENSG00000232298, RCAN3, SYF2, AL031432.4, RSRP1, AL031432.3, ENSG00000259984, LDLRAP1, SELENON, PIGV, TRNP1, TENT5B, WDTC1, ENSG00000224311, SYTL1,
GPR3, WASF2, PPP1R8, ENSG00000286433, SDC3, FABP3, ENSG00000235790, KPNA6, TMEM35B, ENSG00000284773, PSMB2, CLSPN, AGO4, MIR6732, SNIP1, AL354702.2, RIMS3, SLFNL1, SCMH1-DT, AL139289.3, CDC20, CDC20-DT, HYI, HYI-AS1, ARTN,
RNU5D-1, SNORD46, DYNLT4, PTCH2, ZSWIM5, TESK2, ENSG00000288208, TMEM69, POMGNT1, LURAP1, FAAH, FOXD2, TRABD2B, SPATA6, AGBL4, DMRTA2, EPS15-AS1, EPS15, SHISAL2A, ZYG11A, GLIS1, LINC02777, AC093424.1, HOOK1, TM2D1,
LINC00466, FOXD3, FOXD3-AS1, IL12RB2, GNG12, PTGER3, LRRIQ3, FPGT, FPGT-TNNI3K, AL596214.1, TMED5, CCDC18, ARHGAP29-AS1, PLPPR4, S1PR1, ENSG00000225938, RNPC3, RNPC3-DT, NTNG1, VAV3, CFAP276, SYPL2, CYB561D1, GSTM3, AL160006.1,
SLC6A17, KCNA3, CEPT1, DRAM2, RHOC, PPM1J, ENSG00000261595, RSBN1, AL137856.1, SIKE1, VANGL1, VTCN1, AL359915.1, LINC01780, AC245014.1, PIAS3, AC243547.2, HJV, RNVU1-21, MIR5087, H2AC21, CA14, AC242988.1, CERS2, TUFT1,
AL365436.2, AL391335.1, CELF3, S100A10, ENSG00000238279, AQP10, CHRNB2, LOC107985206, ZBTB7B, EFNA3, SYT11, LOC124904686, KHDC4, SMG5, CRABP2, PEA15, SDHC, NOS1AP, NUF2, RGS5, LOC127814295, AL356441.1, LOC112268276, GPR161, ENSG00000285622,
ATP1B1, GORAB, GORAB-AS1, FMO1, COP1, ENSG00000236021, TOR1AIP1, AL353708.3, LHX4, GLUL, SMG7, BRINP3, B3GALT2, ENSG00000229989, DDX59-AS1, TMEM9, IGFN1, ARL8A, BTG2, BTG2-DT, ZC3H11A, ZBED6, DSTYK, SLC60A1, SLC45A3,
RASSF5, ENSG00000237074, ENSG00000224260, ENSG00000203706, PROX1, ESRRG, BPNT1, MTARC1, ENSG00000286231, HHIPL2, CAPN2, LOC102723834, AC099066.1, TMEM63A, ENSG00000213032, LIN9, STUM, PRSS38, GUK1, RNA5S17, TRIM67, SPRTN, EXOC8, AL160408.2, LINC01132,
ENSG00000289377, ENSG00000258082, LINC01348, PLD5, CEP170, LINC02774, ENSG00000272195, SMYD3-AS1, ENSG00000226191, ENSG00000289367, SH3BP5L, MIR3124, TUBB8, ENSG00000289994, ENSG00000229672, PRKCQ, PRKCQ-AS1, LINC00707, ENSG00000285988, AL390294.1, ECHDC3, DHTKD1, PRPF18, FAM107B, LOC105376429,
ACBD7, PLXDC2, LOC124902388, NEBL, ENSG00000231920, MIR1915HG, LOC124902392, KIAA1217, GPR158-AS1, JCAD, KIF5B, LOC441666, LINC01518, ENSG00000254929, VSTM4, OGDHL, ASAH2B, AL589794.2, PRKG1, PCDH15, JMJD1C-AS1, DNAJC12, TSPAN15, COL13A1, MACROH2A2,
AIFM2, PCBD1, UNC5B, MRPS16, ENSG00000227540, PLAU, SAMD8, AL133481.1, ZCCHC24, DYDC2, DYDC1, SH2D4B, CDHR1, CCSER2, LDB3, ENSG00000271880, ENSG00000272734, AL136982.7, AL157893.2, NUTM2A-AS1, LINC00863, ATAD1, CFL1P1, RPP30, CEP55,
SLIT1, KAZALD1-DT, ENSG00000288844, NPM3, ARMH3, NFKB2, NEURL1, SH3PXD2A-AS1, SH3PXD2A, SORCS1, XPNPEP1, ZDHHC6, VTI1A, VWA2, LOC101927692, LOC107984273, SLC18A2, DENND10, FGFR2, ATE1, ENSG00000226864, MGMT, ENSG00000283141, ZNF511, ZNF511-PRAP1,
ECHS1, PAOX, MIR6743, HRAS, PIDD1, AP006623.1, BRSK2, IGF2, KCNQ1, SLC67A1, CARS1, AC108448.3, ZNF215, AC087280.2, PPFIBP2, SYT9-AS1, ZNF143, ZNF143-AS1, LOC101928053, RASSF10, ENSG00000254670, SPON1, KCNC1, SAAL1, ENSG00000255254,
ENSG00000270607, ANO3, ENSG00000254819, ELP4, IMMP1L, LOC124902847, ENSG00000280321, PRR5L, IFTAP, RAG2, EXT2, ALX4, LINC02716, LARGE2, CHRM4, MIR4487, PTPRJ, LPXN, PATL1, AP000640.1, STX3, SAXO4, AP001363.2, NXF1, CHRM1,
COX8A, ENSG00000256100, BAD, GPR137, SCYL1, AP5B1, EFEMP2, SART1, SF3B2, TMEM151A, TOP6BL, SYT12, CLCF1, ENSG00000256514, PITPNM1, NUDT8, TBX10, TCIRG1, SHANK2, NADSYN1, ANAPC15, INPPL1, C2CD3, PPME1, KLHL35,
SERPINH1, EMSY, EMSY-DT, AP003680.1, INTS4, PRCP, ANKRD42, ANKRD42-DT, CREBZF, PRSS23, SMCO4, FAM76B, CEP126, BIRC3, RNU4-55P, MSANTD4, ELMOD1, C11orf87, PPP2R1B, NCAM1, NCAM1-AS2, HTR3A, RBM7, C11orf71, ENSG00000255663,
FXYD6, FXYD6-FXYD2, ATP5MG, AP001267.1, ENSG00000285827, TMEM25, TTC36-AS1, MCAM, THY1, ENSG00000289553, ENSG00000254854, TLCD5, JHY, LOC124900305, AP000821.1, TIRAP, KCNJ5, NFRKB, IGSF9B, GLB1L2, NINJ2, ENSG00000151067, ENSG00000291189, ENSG00000283138, CRACR2A,
CD9, PLEKHG6, ENSG00000285238, CDCA3, C12orf57, RNU7-1, U47924.2, FAM90A1, ALG1L10P, MANSC1, CREBL2, AC008115.1, HTR7P1, FAM234B, RERG, STRAP, PLEKHA5, ENSG00000255968, STK38L, FAR2, ENSG00000291250, DENND5B-AS1, RESF1, ENSG00000255760, FGD4,
PCED1B, TMEM106C, ENSG00000279840, FKBP11, ARF3, ENSG00000272822, WNT10B, WNT1, DDN-AS1, TUBA1A, MIR1293, SLC4A8, GALNT6, KRT8, PFDN5, ENSG00000288663, HOTAIR, ENSG00000251151, ENSG00000273046, ENSG00000250432, LINC02381, NFE2, ERBB3, NABP2, ANKRD52,
STAT2, LRP1, RASSF3, AC025262.4, HELB, LINC02420, RAB3IP, RAB3IP-DT, CNOT2, PRANCR, CAPS2, GLIPR1L1, AC121761.2, GLIPR1, PHLDA1, AC124784.1, ENSG00000258048, PPFIA2, AC091214.1, AC024909.1, PLXNC1, TMCC3, NTN4, RN7SKP11, NEDD1,
AC084364.3, NOPCHAP1, AC008119.1, VPS29, RAD9B, ENSG00000278993, PHETA1, LINC02356, BRAP, ACAD10, ENSG00000257767, TRAFD1, ENSG00000257359, AC009803.2, AC083806.2, RFC5, POP5, ENSG00000279001, P2RX7, CLIP1, KNTC1, HIP1R, ARL6IP4, AACS, RIMBP2,
ADGRD1, AC138466.3, LOC124903064, ZMYM2, CRYL1, MICU2, ENSG00000273167, N4BP2L1, AL139383.1, RFXAP, UFM1, LINC00571, ENSG00000226519, SMIM2-AS1, SERP2, SUCLA2-AS1, CAB39L, SETDB2, LOC124903183, LOC780529, POU4F1, NDFIP2, NDFIP2-AS1, OXGR1, DOCK9,
FGF14-IT1, FGF14-AS2, POGLUT2, ERCC5, TNFSF13B, ENSG00000279237, PRECSIT, AL139384.2, ENSG00000235280, ENSG00000289354, ENSG00000232487, ANG, RNASE4, ENSG00000259171, METTL17, TRAJ50, TRAJ33, TRAJ32, TRAJ7, DAD1, OXA1L, OXA1L-DT, C14orf119, AP1G2-AS1, AP1G2,
DHRS4, AL136419.3, PCK2, PSME1, MDP1, ENSG00000260669, DHRS1, NOP9, NOVA1-DT, AP4S1, STRN3, RALGAPA1, BRMS1L, AL162311.3, MIPOL1, MIA2, MIA2-AS1, MDGA2, RPL36AL, MGAT2, KLHDC1, NEMF, GNG2, RTRAF, PTGER2,
ENSG00000289424, FERMT2, AL352979.4, DACT1, GPR135, HIF1A-AS3, ENSG00000289290, SPTB, TMEM229B, VTI1B, RDH11, ZFYVE26, RAD51B, LOC646548, SLC8A3, MED6, AC004817.5, SIPA1L1, SIPA1L1-AS1, AC005280.2, ENSG00000285006, AC005225.2, MIR4505, MIDEAS-AS1, ZNF410,
COQ6, FAM161B, LTBP2, RPS6KL1, ENSG00000259687, ESRRB, ENSG00000258569, TMED8, SAMD15, DIO2, DIO2-AS1, TDP1, NRDE2, TTC7B, GPR68, TRIP11, PRIMA1, CCNK, CYP46A1, RN7SKP92, AL163974.1, ENSG00000289278, DLK1, ENSG00000225746, PPP2R5C,
WDR20, XRCC3, ZFYVE21, IGHV4-30-2, IGHV4-61, NIPA2, OCA2, CHRNA7, ENSG00000288726, GJD2, GJD2-DT, AQR, AC078909.2, DISP2, ENSG00000289148, IVD, CCDC32, GCHFR, ZFYVE19, DNAJC17, TMEM87A, GANC, SNAP23, ELL3, B2M,
PATL2, COXFA4L3, FBN1-DT, COPS2, TMOD3, MYO5A, AC018926.2, BNIP2, ENSG00000259238, RORA, APH1B, AC007950.2, SNX22, OAZ2, RBPMS2, ANKDD1A, IGDCC3, SNAPC5, SMAD3-AS1, SKOR1, PIAS1, PAQR5, PAQR5-DT, THSD4, CT62,
CD276, INSYN1, LOXL1-AS1, STRA6, ENSG00000246877, CHRNA3, TMED3, ST20-MTHFS, ENSG00000288604, WHAMM, ZNF592, ENSG00000291212, NTRK3, ABHD2, AC013565.3, LOC105371031, SEMA4B, RN7SL736P, BLM, CRTC3-AS1, FURIN, UNC45A, ST8SIA2, ENSG00000258627, ENSG00000259475,
AC015660.5, LYSMD4, ENSG00000259363, DNM1P46, LRRK1, PCSK6, PDIA2, AXIN1, PGAP6, RPL23AP5, AL023881.1, RAB11FIP3, METRN, LMF1-AS1, PERCC1, CRAMP1, MIR3177, NME3, AC005606.2, SYNGR3, RAB26, AC009065.7, ATP6V0C, ENSG00000259784, PDPK1,
PRSS21, IL32, CREBBP, TRIDDENT, AC012676.3, MGRN1, ROGDI, RBFOX1, ABAT, AC087190.2, SNN, TXNDC11, MIR365A, PARN, NOMO1, MARF1, MIR484, GDE1, SMG1P3, AC005632.3, OTOA, CDR2, CDR2-DT, HS3ST2, LOC107984851,
TNRC6A, LINC02175, LCMT1-AS1, IL21R, IL21R-AS1, ENSG00000198106, ENSG00000289029, TLCD3B, ZNF768, ENSG00000278922, ENSG00000260899, TMEM265, FBXL19-AS1, ORAI3, ENSG00000261487, ZNF267, RPL31P56, CX3CL1, DOK4, CDH16, FHOD1, TPPP3, ZFP90, SNTB2, CALB2,
FA2H, NUDT7, ENSG00000289733, COTL1, AC105429.1, AC126696.1, AC134312.1, ENSG00000289563, MVD, ANKRD11-AS2, SPIRE2, DBNDD1, URAHP, NXN, RILP, SGSM2, CCDC92B, TRPV3, CTNS, SHPK, ENSG00000262304, EMC6, TAX1BP3, ENSG00000229782, SMTNL2,
ZMYND15, CXCL16, ZNF594, ZNF594-DT, MED31, C17orf100, ENSG00000215067, RNASEK, ENSG00000224647, NLGN2, TMEM256, ENSG00000262481, SHBG, HES7, TMEM107, ENSG00000266824, CFAP52, ARHGAP44, ARHGAP44-AS1, AC005277.2, ZNF286A, ENSG00000255104, PIGL, SNORD49A, ZNF287,
LINC03227, AC104024.3, TOM1L2, DRC3, ENSG00000280198, DHRS7B, MAP2K3, ENSG00000266673, LYRM9, ENSG00000266202, PROCA1, RAB34, AC010761.6, RNU6-920P, SLC6A4, GOSR1, NF1, MIR4733HG, MIR4733, ZNF207, MIR632, ENSG00000278860, RASL10B, ARHGAP23, LOC101929494,
MED1, STARD3, IKZF3, PSMD3, WIPF2, KRTAP4-4, JUP, ATP6V0A1, RAMP2, RAMP2-AS1, RND2, LOC124904138, CD300LG, ENSG00000267166, AC007993.2, GRN, ADAM11, EFTUD2, DNAAF19, ENSG00000267446, ENSG00000291175, ITGB3, ENSG00000259753, ENSG00000263293, EFCAB13,
AC018521.3, HOXB3, HOXB4, HOXB7, TTLL6, ITGA3, PICART1, SAMD14, COL1A1, MYCBPAP, AC021491.1, SPATA20, CACNA1G, WFIKKN2, LOC101927389, LOC101927557, AC015813.4, GDPD1, SMURF2, ENSG00000265982, ENSG00000265883, ENSG00000289587, ENSG00000227036, DNAI2, GPRC5C,
LLGL2, EXOC7, RNF157-AS1, PRCD, AC111182.1, C1QTNF1, RBFOX3, MIR4739, LINC02078, NPTX1, LOC124904076, AC027601.4, AC145207.2, AC145207.1, CENPX, LRRC45, RAC3, CSNK1D, ENSG00000287737, SECTM1, FN3K, YES1, AP000894.4, MYL12A, AP005329.3,
AP002478.2, LINC00667, ENSG00000264575, AP001496.2, AP005137.2, ENSG00000289550, TUBB6, ENSG00000267239, AC090206.1, AQP4, B4GALT6, GAREM1, LOC112268208, ZNF397, COSMOC, SETBP1-DT, HAUS1, ARK2N, ZBTB7C, C18orf32, AC100778.3, MIR1539, LIPG, ONECUT2, PIGN,
RELCH, VPS4B, LOC100421257, CBLN2, NETO1, ENSG00000263958, CYB5A, ZNF407, ZNF407-AS1, AC015819.5, ZNF516-AS1, MBP, FGF22, TMEM259, RNU6-2, CNN2, SBNO2, APC2, REXO1, AC092068.2, TLE5, CACTIN, FSD1, ENSG00000290068, TICAM1,
TRIP10, ZNF557, MBD3L3, PRR36, ANGPTL4, ZNF414, ZNF561, ZNF561-AS1, ENSG00000196605, OLFM2, SHFL, MIR4322, S1PR5, DOCK6, RAB3D, CCDC159, ZNF823, ZNF491, AC008543.5, ZNF69, ZNF799, ENSG00000268744, TRIR, DAND5, NACC1,
ZSWIM4, LOC124904642, ENSG00000279198, AC008764.7, SIN3B, OCEL1, NIBAN3, ENSG00000273654, IFI30, PDE4C, CRLF1, SLC25A42, TSSK6, NDUFA13, ENSG00000258674, GMIP, AC008798.2, RGS9BP, ENSG00000290058, AD000090.1, RBM42, ZNF585A, ENSG00000269547, ENSG00000268510, IFNL4P1,
LRFN1, AC011445.2, PAF1, MED29, MIR4530, EID2, ZNF546, SERTAD1, AC010271.2, B9D2, ERFL, ENSG00000268643, TMEM145, PSG6, PINLYP, ZNF428, KCNN4, ZNF283, ZNF222, ENSG00000267022, ENSG00000267144, ZNF225-AS1, BCL3, CKM, STRN4,
MEIS3, LMTK3, AC011450.1, DKKL1, MIR150, CPT1C, SYT3, AC008750.5, CLDND2, ZNF841, PRKCG, NDUFA3, OSCAR, RPS9, AC245052.1, RDH13, EPS8L1, AC010327.8, DNAAF3, LOC124904795, HSPBP1, COX6B2, NAT14, ZNF579, ZNF524,
FIZ1, CCDC106, EPN1, AC008735.2, ZFP28, ZFP28-DT, PEG3, ZNF17, ZNF772, ENSG00000268163, ENSG00000268266, ZNF552, ZNF587, ZNF584, ENSG00000232098, CHMP2A, ENSG00000289941, ENSG00000230515, LOC101929510, IAH1, LOC105373422, LOC101929691, RNU7-176P, FLJ33534, CIMIP5,
RAD51AP2, OSR1, TTC32, ENSG00000271991, RHOB, ENSG00000276087, NCOA1, CENPO, PTRHD1, EFR3B, KCNK3, CENPA, MAPRE3, AGBL5-AS1, NRBP1, FNDC4, RNA5SP89, ALK, SLC30A6, SLC30A6-DT, LINC03063, CYP1B1-AS1, RNU6-951P, ARHGEF33, LOC375196,
ENSG00000288992, LINC02898, PKDCC, ENSG00000276229, ENSG00000277311, AC093702.1, SRBD1, EPAS1, CRIPT, KCNK12, ENSG00000212978, DEMA1, EHBP1, ENSG00000226819, NFU1, CYP26B1, EXOC6B, SPR, PRADC1, BOLA3, BOLA3-DT, RTKN, LOC102724497, ENSG00000290085, C2orf68,
CD8A, EIF2AK3-DT, ENSG00000291176, ARID5A, COX5B, MGAT4A, AC079447.1, C2orf15, LINC01104, ENSG00000289077, CREG2, IL18R1, SLC67A2, TMEM182, SH3RF3, SEPTIN10, SOWAHC, TMEM87B, AC093675.1, PAX8, ACTR3, AC110769.2, INSIG2, AC068282.2, AMER3,
LOC124907890, LYPD1, ENSG00000275372, KIF5C, RPRM, CD302, AC009961.4, ERICH2, ENSG00000234350, HAT1, ATF2, MIR933, AC096649.1, HOXD10, ENSG00000234595, ITGAV, ANKAR, NEMP2, NEMP2-DT, TMEFF2, PLCL1, SUMO1, ENSG00000289490, ZDBF2, MIR7845,
ABCA12, SMARCAL1, ENSG00000235042, RPL37A, RPL37A-DT, AAMP, TMBIM1, AC021016.3, PRKAG3, LINC01494, SPEG, EPHA4, NYAP2, SLC19A3, LOC124907995, ENSG00000279964, ENSG00000289018, MSL3P1, SH3BP4, GBX2, GBX2-AS1, AC112721.2, LOC124900521, KLHL30, AC145625.2,
AC093585.1, FARP2, ENSG00000235151, SOX12, FAM110A, STK35, ENSG00000226644, ENSG00000286022, AL121899.4, DDRGK1, SPEF1, SLC23A2, LINC00654, JAG1, RALGAPA2, ENSG00000233492, LOC284798, TSPY26P, KIF3B, ENSG00000287850, NECAB3, AL121906.1, MMP24OS, GDF5, ERGIC3,
CPNE1, ROMO1, NFS1, RNU4-40P, AAR2, RAB5IF, DSN1, MANBAL, VSTM2L, SNHG11, MAFB, JPH2, ADA, AL035106.1, PTGIS, SPATA2, CEBPB, ENSG00000236352, MIMS2, BMP7, LOC112268270, GNAS-AS1, LOC105372705, HRH3, LAMA5,
GATA5, OGFR, ENSG00000272259, MIR124-3, SLC2A4RG, ZBTB46, SAMD10, NRIP1, LOC105372753, JAM2, ADAMTS5, LTN1, EVA1C, CFAP298, CFAP298-TCP10L, ENSG00000223799, IL10RB, TMEM50B, ATP5PO, RUNX1-AS1, ENSG00000288266, ENSG00000227702, PDE9A, AATBC, PFKL,
AP001062.3, ENSG00000182912, PTTG1IP, ENSG00000223768, BX322557.2, BX322557.1, LINC01694, PCBP3, ENSG00000289224, AP001469.3, ADA2, USP18, ENSG00000286367, CLDN5, TBX1, ZDHHC8, MIR1286, PRODHLP, AC007663.4, TMEM191A, UBE2L3, TOP3B, ENSG00000211673, ENSG00000215478, ENSG00000224277,
ENSG00000275609, MMP11, SMARCB1, GGT5, ENSG00000289489, ZNRF3-AS1, EMID1, RASL10A, NEFH, LOC105372988, TBC1D10A, OSBP2, INPP5J, PIK3IP1, ENSG00000228839, RTCB, LARGE1, IFT27, SSTR3, ENSG00000100101, NOL12, MIR658, TMEM184B, ENSG00000291015, TPTEP2-CSNK1E,
DDX17, PDGFB, LOC124905119, MGAT3, ENSG00000261202, MIR1281, PMM1, SEPTIN3, WBP2NL, NAGA, Z99716.2, AL021878.2, RRP7BP, POLDIP3, Z93241.1, RNU12, CYB5R3, SCUBE1-AS1, SCUBE1, PNPLA5, PRR5, PRR5-ARHGAP8, AL121672.3, ENSG00000197182, CDPF1,
ENSG00000289858, TTC38, LINC00898, EPIC1, AL031593.1, ENSG00000226954, AL671710.1, LRRN1, BHLHE40, ENSG00000235338, CPNE9, PRRT3, NUP210, GRIP2, KCNH8, OSBPL10, ZNF860, CMTM8, AC097639.1, DYNC1LI1, STAC, GOLGA4-AS1, ITGA9, ZNF620, ZNF621,
VIPR1, GASK1A, ENSG00000271192, ZNF660, LARS2, PTH1R, PFKFB4, PRKAR2A, PRKAR2A-AS1, ARIH2, ARIH2OS, QARS1, C3orf62, NICN1, ENSG00000283189, GMPPB, SEMA3F-AS1, DOCK3, MIR4787, PCBP4, ENSG00000173366, CACNA1D, CACNA2D3, PTPRG-AS1, CADPS,
LRIG1, TMF1, GXYLT2, VGLL3, NSUN3, DHFR2, EPHA6, LOC124909397, CEP97, BBX, CIP2A, DZIP3, AC117509.1, ARHGAP31, ADPRH, ENSG00000272967, SLC12A8, SLC41A3, ALDH1L1, ALDH1L1-AS2, KLF15, ENSG00000244300, MBD4, IFT122, BCL2L12P1,
EPHB1, CEP70, PLSCR4, AGTR1, CPB1, ENSG00000289086, MME, PTX3, RARRES1, LOC100287290, SCHIP1, C3orf80, GPR160, SLC7A14, TNIK, ENSG00000279673, PLD1, MFN1, ACTL6A, SOX2-OT, MCF2L2, SNHG33, PSMD2, EPHB3, MCF2L2P1,
ENSG00000233565, ENSG00000290021, BCL6, ENSG00000289331, CPN2, MIR3137, ENSG00000224614, UBXN7, NRROS, ENSG00000288990, AC128709.1, ENSG00000272989, BDH1, AC024560.1, AC079140.6, ENSG00000289983, DGKQ, AC078852.2, TACC3, TMEM129, NICOL1, ADD1, HTT, DOK7, TMEM128,
ENSG00000289032, NSG1, MSX1, STK32B, JAKMIP1, C4orf50, ABLIM2, ENSG00000290015, RNA5SP152, FAM86KP, FAM184B, AC092436.3, SEL1L3, RBM47, NSUN7, AC108050.1, AC105389.1, KCTD8, SPATA18, ERVMER34-1, ADGRL3, EPHA5, EPHA5-AS1, FAM47E-STBD1, RASGEF1B,
GPAT3, NAP1L5, ENSG00000260641, PPP3CA-DT, ENSG00000248161, CXXC4-AS1, SGMS2, CYP2U1, LEF1-AS1, COL25A1, COL25A1-DT, ANK2-AS1, ARLN, AC093916.1, PCDH18, AC112236.2, IL15, HHIP, HHIP-AS1, MAB21L2, PLRG1, MSMO1, DDX60, HPF1, GPM6A,
AGA, AC108169.1, IRF2, IRF2-DT, AC099343.4, AC093824.2, CCDC110, ENSG00000249679, MTNR1A, ENSG00000272297, RNA5SP174, TPPP, ENSG00000289088, ZDHHC11B, LOC124906471, ZDHHC11, ENSG00000288549, NDUFS6, LOC124901165, ICE1-DT, ICE1, UBE2QL1, LINC01018, MARCHF11, RETREG1-AS1,
ENSG00000248693, GOLPH3, ENSG00000272086, MTMR12, SLC45A2, AC008875.1, SNX18, SLC38A9, PART1, ENSG00000273701, ENSG00000275634, ZSWIM6, TRIM23, TRAPPC13, SHLD3, ENSG00000269961, MAST4, KGD4, GTF2H2C, BDP1, ENSG00000249085, FCHO2, ENSG00000272081, LOC340090, CERT1,
POLK, ENSG00000248127, RASGRF2, ENSG00000251450, AC026726.1, XRCC4, TMEM167A, FER, EPB41L4A-DT, DCP2, TRIM36, PGGT1B, AC008494.3, PPIC, ENSG00000249996, CSNK1G3, ENSG00000288766, FBN2, ADAMTS19, P4HA2, KIF3A, GDF9, UQCRQ, FSTL4, PITX1,
TGFBI, FAM13B, ENSG00000246323, EGR1, PSD2-AS1, ENSG00000250692, WDR55, HDAC3, SPRY4, LINC01844, PPP2R2B, ADRB2, ENSG00000249669, MIR145, CSNK1A1, SLC26A2, CSF1R, CAMK2A, ENSG00000250309, SPARC, SAP30L-AS1, LSM11, CCNJL, GABRB2, LOC102546299,
TENM2, AC091820.2, KCNIP1, TLX3, NEURL1B, ENSG00000289170, NKX2-5, LINC01484, CLTB, FAF2, FGFR4, ENSG00000279821, DDX41, COL23A1, ZFP2, TRIM7, AC008443.3, EXOC2, ENSG00000271727, SERPINB1, SERPINB6, ENSG00000271361, ENSG00000288612, NRN1, AL031123.5,
RREB1, MAK, SYCP2L, ELOVL2, ELOVL2-AS1, ENSG00000234261, NHLRC1, TPMT, KIAA0319, CARMIL1, H4C3, H4C4, BTN1A1, GUSBP2, H2BC11, H2BC13, ENSG00000217862, H2AC13, H4C11, ZSCAN23, ENSG00000224157, NRM, IER3, HCG20, CCHCR1,
TCF19, POU5F1, SNORD52, WHR1, DXO, ATF6B, FKBPL, MIR219A1, RING1, ENSG00000288751, HCG25, ENSG00000289975, VPS52, RPS18, ITPR3, TAF11, FANCE, ARMC12, ENSG00000232909, CDKN1A, DINOL, CPNE5, C6orf89, ENSG00000204110, MOCS1,
TUBBP9, ENSG00000237947, MDFI, TAF8, ATP6V0CP3, PTK7, ENSG00000272170, SCIRT, DRC5, CYP39A1, SLC25A27, CD2AP, ENSG00000270761, PTP4A1, AL135905.1, LOC128125822, SDHAF4, LOC124901508, LINC00472, CYB5R4, MRAP2, CEP162, PKMP3, LYRM2, EPHA7,
SIM1, PRDM1, SOBP, ARMC2, MICAL1, LAMA4, TSPYL4, CALHM6, SLC35F1, AL078600.1, GJA1, TPD52L1, PDE7B-AS1, PEX7, IL20RA, IFNGR1, LOC124900217, ENSG00000234147, ADGRG6, STX11, UTRN, STXBP5-AS1, STXBP5, RAET1E, ENSG00000285991,
ULBP2, SYNE1-AS1, AL590867.1, ENSG00000218596, LOC102724087, ENSG00000286805, PRR18, ENSG00000231654, MIR3939, ENSG00000226445, LINC00574, FAM20C, COX19, ZFAND2A-DT, UNCX, MICALL2, ENSG00000225981, ENSG00000205971, AC092428.1, RNF216, ZDHHC4, MEOX2, TSPAN13, HYCC1, ENSG00000288962,
NFE2L3, SNX10-AS1, LOC105375216, SEPTIN7, SEPTIN7-DT, SFRP4, ENSG00000106540, AC004837.3, LOC124901619, STK17A, PGAM2, AC017116.1, MIR6838, CAMK2B, ADCY1, AC004869.2, GRB10, ENSG00000218586, AC099681.2, ENSG00000289108, TYW1B, METTL27, GSAP, HGF, ENSG00000228711,
CROT, TP53TG1, ENSG00000273623, ENSG00000276185, ADAM22, AC002456.1, LRRD1, CCZ1P1, ENSG00000284707, BHLHA15, BRI3, ARPC1B, MIR4658, ENSG00000289760, TSC22D4, ENSG00000184414, ENSG00000289886, GNB2, IFT22, DPY19L2P2, CTB-30L5.1, LINC02577, GPR85, ENSG00000273571, MIR6132,
GPR37, ARF5, LRRC4, METTL2B, STRIP2, AC084864.1, MEST, EXOC4, AGBL3, MTPN, TRIM24, ATP6V0A4, DENND11, GSTK1, CNTNAP2, CUL1, AC005229.4, ZNF786, ZNF425, RN7SL521P, LOC155060, AC073314.1, KRABD3, FASTK, DRC11L,
SMARCD3, EN2, EN2-DT, AC009403.3, PTPRN2, ZNF596, ENSG00000223508, AC004908.2, TDRP, KBTBD11, PRSS51, XKR6, LOC101929269, FAM167A, GATA4, FAM86B2, FGF20, ZDHHC2, VPS37A, CNOT7, MTMR7, HR, BIN3, EGR3, AC105046.2

Transcription factor: MYCN (MYCN proto-oncogene, bHLH transcription factor)
